GO term: carotenoid isomerase activity
Species: Arabidopsis thaliana
Database: Gene Ontology annotations
Description: Catalysis of the isomerization of poly-cis-carotenoids to all-trans-carotenoids.
Identifier: GO:0046608
Parent terms: is a cis-trans isomerase activity
Aspect: molecular function
Evidence codes: IBA biological aspect of ancestor; IDA direct assay; IEA electronic annotation; IMP mutant phenotype

Genes annotated directly (2):
- AT1G64680 (beta-carotene isomerase D27): enables, IDA PMID:36308414
- CRTISO (carotenoid isomerase): enables, IMP PMID:11884677; IEA; IBA
